Organism: Homo sapiens
Source: Harmonizome dataset GAD Gene-Disease Associations
Set type: disease
Association: gene-disease associations curated from genetic association studies
Measurement: genetic association by data aggregation from genome-wide association and other genetic association studies

Genes (12):
GSTA1 GSTM1 GSTP1 GSTT1 UGT1A1 UGT1A10 UGT1A3 UGT1A4 UGT1A6 UGT2B15 UGT2B4 UGT2B7

Set: adenomatous polyposis coli; duodenal neoplasms
disease cluster belonging to disease group cancer (Genetic Association Database)
